Organism: Homo sapiens
Source: Enrichr library Rummagene signatures
Set type: gene sets mined from supplementary tables of open-access papers
Resource: https://rummagene.com/

Labelled down (171):
TH, ZW10, NEFL, GUCY1B1, IGF1, GNG4, ACSL6, BDNF, DNM1, PRKAR2B, GABRG2, SYT1, CDC27, DSTN, PKIB, UBE2N, HLA-DRB5, FOXA2, ACTR10, INA, GPHN, RAP1GAP, SLC18A2, GNB5, CCKBR,
TUBB3, GABRA4, P2RY12, SLC8A1, EDNRA, PIP5K1B, F3, ANAPC13, TUBB4B, HLA-DRB4, NR4A2, ITPR1, VCAM1, KPNA2, PTGS2, DYNC1LI1, TUB, EIF4E, TUBB2A, PTX3, GABRB3, RAB3B, AMPH, GABRA2, SRD5A1,
SLIT1, PLCB4, MAD2L1, PHKB, TNFAIP3, STAT1, ACTA2, ADRA2A, DKK1, PRKCI, PDE1A, PSMD12, SDC1, PCLO, PSMC2, GABRA1, NRAS, SHANK2, RAB3C, PLPP3, PLCB1, APC, CXCL3, CDC42, DRD2,
HLA-DRB1, GSK3B, CYBB, DYNLL2, ROBO2, PPP2R3A, RPH3A, SLCO1C1, EPHA5, DDC, GMFB, AKAP12, CCN1, ROCK2, AGTR1, ENC1, ICAM1, STXBP1, FZD6, IL1B, DYNLT3, NEFM, DMXL2, PSMA3, STAT4,
EDN1, TUBA4A, CHRM5, CAPZA2, SELE, GABRG1, HEY1, PENK, SNAP25, GRIN2A, UBE2K, PRKAA1, CHGA, PAK6, UBE2NL, BMPR2, KIFAP3, RIMS2, TUBA1A, RAB3A, CXCL1, CHGB, HTR2A, EPHA7, ASS1,
EGR1, FOS, OXT, RGS4, NCF2, HTR2C, RGS7, DYNC1I1, DNAJC27, OPRK1, GCLM, NEFH, IL13RA2, GNG2, CXCL2, RAB3GAP1, FZD3, SCG2, DAAM1, CCL2, DCTN6, KCNJ6, RIMS1, PAK3, ASL,
PSMD1, GABRB1, SDC2, SLIT2, SYNJ1, CNTN1, GABRG3, PSMA5, CACNA1E, TUBB2B, CD69, NTSR1, DYNLRB2, GNG3, MAPK9, BUB1B-PAK6, ANAPC10, CXCL12, NSF, HLA-DRB3, FPR1

Gene list: PMC4149353-pone.0102909.s006.xlsx-S Nigra PD DOWN-Unnamed 1
Study: PMC4149353
